Organism: Homo sapiens
Source: DGIdb

Targets (9):
- MAP2K1 (mitogen-activated protein kinase kinase 1): JAX-CKB
- GNAQ (G protein subunit alpha q): CIViC
- KDR (kinase insert domain receptor): inhibitor; GuideToPharmacology
- NRAS (NRAS proto-oncogene, GTPase): JAX-CKB
- BRAF (B-Raf proto-oncogene, serine/threonine kinase): inhibitor; CGI, CIViC, GuideToPharmacology, JAX-CKB
- RAC1 (Rac family small GTPase 1): CIViC
- PTEN (phosphatase and tensin homolog): JAX-CKB
- MITF (melanocyte inducing transcription factor): CIViC
- YES1 (YES proto-oncogene 1, Src family tyrosine kinase): DTC

Compound: PLX-4720
